# cell junction

Organism: Xenopus tropicalis
Source: Gene Ontology annotations
Aspect: cellular component
Further genes annotated only to more specific terms: 952
Evidence codes: IBA biological aspect of ancestor; IEA electronic annotation

A cellular component that forms a specialized region of connection between two or more cells, or between a cell and the extracellular matrix, or between two membrane-bound components of a cell, such as flagella.

Genes annotated directly: located in, IEA (23):
add1, strn, cask, erbin, chrm3, bmpr2, pard3b, adgrb1, cdh3, chrm4, cdh1, xirp1, chrm1, ctnnd2, apc, pak1, LOC116411747, chrm5, palld, xirp2, pkp4, ptk2b, chrm2

Genes annotated directly: is active in, IBA (18):
- actn4 (actinin alpha 4)
- kdf1 (keratinocyte differentiation factor 1)
- schip1 (schwannomin interacting protein 1)
- sptbn2 (spectrin, beta, non-erythrocytic 2)
- actn3 (actinin alpha 3)
- sptan1 (spectrin, alpha, non-erythrocytic 1)
- igsf21 (immunoglobin superfamily member 21)
- p2rx6 (purinergic receptor P2X 6)
- LOC100494783 (uncharacterized LOC100494783)
- ptpn5 (protein tyrosine phosphatase non-receptor type 5)
- sptbn5 (spectrin, beta, non-erythrocytic 5)
- actn2 (actinin alpha 2)
- eppk1 (epiplakin 1)
- ptprr (protein tyrosine phosphatase receptor type R)
- sptbn4 (spectrin, beta, non-erythrocytic 4)
- actn1 (actinin alpha 1)
- sptbn1 (spectrin, beta, non-erythrocytic 1)
- sptb (spectrin beta, erythrocytic)

Identifier: GO:0030054
Parent terms: is a cellular anatomical structure
Child terms with annotated genes: synapse (655); anchoring junction (356)
